Pericyte, Bone marrow
Mus musculus, CellMarker 2.0

Cell Ontology: CL:0000669
Papers: Single cell transcriptomics identifies a unique adipose lineage cell population that regulates bone marrow environment. eLife 2020 (PMID 32286228)
Tissue: Bone marrow
Condition: normal

Marker genes (2):
- Adipoq (adiponectin, C1Q and collagen domain containing): experiment (PMID 32286228)
- PDGFRβ: experiment (PMID 32286228)
